vacuole-isolation membrane contact site (GO:0120095)
Mus musculus, miEAA, GO Annotations indirect mature

microRNAs (6):
mmu-miR-20a-5p, mmu-miR-223-3p, mmu-miR-26a-5p, mmu-miR-3059-5p, mmu-miR-342-3p, mmu-miR-377-3p
